THEM6 (Homo sapiens): relations recorded in curated interaction databases

THEM6 interacts with ACP3 (BioGRID) [PMID 28675297]; AIM2 (IntAct/BioGRID) [PMID 25665578]; AMFR (BioGRID) [PMID 32614325]; AMHR2 (BioGRID) [PMID 33961781]; APLNR (BioGRID) [PMID 33961781]; B4GAT1 (BioGRID) [PMID 33961781]; C16orf54 (BioGRID) [PMID 33961781]; C3orf52 (BioGRID) [PMID 33961781]; CCNF (BioGRID) [PMID 36114006]; CDC42 (BioGRID) [PMID 31871319]; CFTR (IntAct/BioGRID) [PMID 17110338, 26618866, 36012204]; CHST8 (BioGRID) [PMID 33961781]; CLEC16A (BioGRID) [PMID 36538041]; CLPP (BioGRID) [PMID 32628020]; CUL3 (BioGRID) [PMID 35563538]; CYS1 (BioGRID) [PMID 33961781]; DDRGK1 (BioGRID) [PMID 32807901]; DNAJC1 (BioGRID) [PMID 33957083]; DNAJC25 (BioGRID) [PMID 33957083]; DOT1L (BioGRID) [PMID 35850772]; EFNA4 (BioGRID) [PMID 33961781]; EGFR (BioGRID) [PMID 23956138]; EGLN3 (BioGRID) [PMID 26972000]; ERBB2 (IntAct/BioGRID) [PMID 24189400, 35384245]; ESR1 (IntAct/BioGRID) [PMID 21182205, 31527615].
THEM6 interacts with ESR2 (BioGRID) [PMID 29509190]; ESRRB (BioGRID) [PMID 24189400]; EVA1C (BioGRID) [PMID 33961781]; EVC2 (IntAct/BioGRID) [PMID 26638075]; EYA2 (BioGRID) [PMID 27432908]; FHIP1A (IntAct) [PMID 34882091]; FLT4 (IntAct/BioGRID) [PMID 35384245]; GDPD5 (IntAct/BioGRID) [PMID 28514442, 33961781]; GP9 (BioGRID) [PMID 33961781]; GPR182 (BioGRID) [PMID 33961781]; GPRC5B (BioGRID) [PMID 33961781]; H4C1 (BioGRID) [PMID 30804502]; H4C11 (BioGRID) [PMID 30804502]; H4C12 (BioGRID) [PMID 30804502]; H4C13 (BioGRID) [PMID 30804502]; H4C14 (BioGRID) [PMID 30804502]; H4C15 (BioGRID) [PMID 30804502]; H4C16 (BioGRID) [PMID 30804502]; H4C2 (BioGRID) [PMID 30804502]; H4C3 (BioGRID) [PMID 30804502]; H4C4 (BioGRID) [PMID 30804502]; H4C5 (BioGRID) [PMID 30804502]; H4C6 (BioGRID) [PMID 30804502]; H4C8 (BioGRID) [PMID 30804502]; H4C9 (BioGRID) [PMID 30804502].
THEM6 interacts with HFE (BioGRID) [PMID 33961781]; HLA-DMB (BioGRID) [PMID 33961781]; HSCB (IntAct/BioGRID) [PMID 28380382]; IFT70B (IntAct/BioGRID) [PMID 27173435]; ITGA8 (BioGRID) [PMID 33961781]; LCTL (BioGRID) [PMID 33961781]; LGR4 (BioGRID) [PMID 33961781]; LMBR1L (BioGRID) [PMID 31073040]; LMNA (BioGRID) [PMID 32344865]; LPAR2 (BioGRID) [PMID 33961781]; LSMEM2 (BioGRID) [PMID 33961781]; MCOLN3 (BioGRID) [PMID 26186194]; MEN1 (BioGRID) [PMID 35850772]; MTMR12 (BioGRID) [PMID 27432908]; NPC1 (BioGRID) [PMID 33144569]; NT5C3A (IntAct/BioGRID) [PMID 30833792]; NTRK3 (IntAct/BioGRID) [PMID 35384245]; OCIAD1 (BioGRID) [PMID 32877691]; OTULINL (BioGRID) [PMID 31056421]; P2RX4 (BioGRID) [PMID 33961781]; P2RY6 (IntAct/BioGRID) [PMID 30833792]; PANX1 (BioGRID) [PMID 34079125]; PIGH (BioGRID) [PMID 33961781]; PLEKHA4 (BioGRID) [PMID 31091453]; PTPN1 (BioGRID) [PMID 32877691].
THEM6 interacts with RAC1 (BioGRID) [PMID 31871319]; RAC2 (BioGRID) [PMID 31871319]; RAC3 (BioGRID) [PMID 31871319]; RETREG3 (BioGRID) [PMID 33961781]; RHOA (IntAct/BioGRID) [PMID 31871319, 31980649]; RHOB (BioGRID) [PMID 31871319]; RHOC (BioGRID) [PMID 31871319]; RHOD (BioGRID) [PMID 31871319]; RHOF (BioGRID) [PMID 31871319]; RHOH (BioGRID) [PMID 31871319]; RHOJ (BioGRID) [PMID 31871319]; RMDN3 (BioGRID) [PMID 32877691]; RND2 (BioGRID) [PMID 31871319]; RNF2 (BioGRID) [PMID 24457600]; RNF4 (BioGRID) [PMID 29180619]; S1PR1 (BioGRID) [PMID 33961781]; S1PR4 (BioGRID) [PMID 33961781]; SCAP (BioGRID) [PMID 33961781]; SEC63 (BioGRID) [PMID 33957083]; SGCA (BioGRID) [PMID 33961781]; SIDT2 (BioGRID) [PMID 33961781]; SNX27 (BioGRID) [PMID 34315543]; SRPRB (IntAct/BioGRID) [PMID 26186194, 28514442, 33961781]; ST7 (BioGRID) [PMID 29395067]; TAX1BP1 (BioGRID) [PMID 33545068].
THEM6 interacts with TBC1D15 (BioGRID) [PMID 33961781]; TCTN3 (IntAct/BioGRID) [PMID 26638075]; TEX28 (BioGRID) [PMID 33961781]; TEX28P1 (BioGRID) [PMID 33961781]; TEX28P2 (BioGRID) [PMID 33961781]; TGOLN2 (BioGRID) [PMID 35696571]; TMC6 (BioGRID) [PMID 33961781]; TMEM106B (BioGRID) [PMID 33545068]; TMEM17 (IntAct/BioGRID) [PMID 26638075]; TMEM216 (IntAct/BioGRID) [PMID 26638075]; TMEM231 (BioGRID) [PMID 33961781]; TMEM63A (BioGRID) [PMID 33961781]; TMPRSS11B (BioGRID) [PMID 34709727]; TPTE (IntAct/BioGRID) [PMID 28330616]; TRIM67 (BioGRID) [PMID 36215168]; TSPAN15 (BioGRID) [PMID 33961781]; TSPAN17 (BioGRID) [PMID 26186194, 33961781]; TTYH1 (BioGRID) [PMID 33961781]; UNC93B1 (IntAct/BioGRID) [PMID 30833792]; VIPR2 (BioGRID) [PMID 33961781]; WWOX (BioGRID) [PMID 30619736]; XKR6 (BioGRID) [PMID 33961781]; ZDHHC12 (BioGRID) [PMID 33961781]; ZRANB1 (BioGRID) [PMID 35944360].